# Idiopathic Pulmonary Fibrosis

Organism: Homo sapiens
Source: miEAA, miRWalk Diseases mature

microRNAs (1):
- hsa-let-7d-5p
